# signal peptidase activity

Organism: Escherichia coli K-12
Source: Gene Ontology annotations
Aspect: molecular function
Evidence codes: IEA electronic annotation

An endopeptidase that cleaves a hydrophobic, N-terminal signal or leader sequences from mitochondrial, secreted and periplasmic proteins.

Genes annotated directly (1):
- lepB (signal peptidase I): enables, IEA

Identifier: GO:0009003
Parent terms: is a endopeptidase activity
